# remitting

Organism: Homo sapiens
Source: Harmonizome dataset GeneRIF Biological Term Annotations
Set type: biological term
Association: gene-biological term associations from literature-supported statements describing functions of genes
Measurement: association by literature curation

Genes (20):
BDNF CD40 CDK6 CHI3L1 CHIA CHIT1 FADD FAS FASLG HCRT IL10 KCNA4 KCNJ11 MIR326 MMP3 MPZ NGF TNF VDR VTCN1
